Pulse
Homo sapiens, Harmonizome dataset dbGAP Gene-Trait Associations

Set type: trait
Association: gene-trait associations curated from genetic association studies
Measurement: genetic association by data aggregation from genome-wide association and other genetic association studies

Genes (35):
TRPS1 MIR99AHG RYR2 PARVA SLC35A5 AEBP2 ZNF492 HDAC9 DCTN6 MEF2C TRPC5 ANOS1 RMST CTNNA3 ZP4 CAMK4 ALDH1A1 EFNA5 COL8A1 KHDRBS2 FILIP1L CMSS1 LMNTD1 HTR2C CDC50CP
FAM120A2P ARHGAP44 SLC39A8 ARHGAP19 IRAK4 TEAD1 MAML3 MGST2 CACNA2D3 PPP1R16B
